Organism: Homo sapiens
Source: miEAA, GO Annotations indirect mature

microRNAs (282):
hsa-miR-21-5p, hsa-miR-6823-5p, hsa-miR-646, hsa-miR-6842-3p, hsa-miR-4469, hsa-miR-4486, hsa-miR-491-5p, hsa-miR-4753-5p, hsa-miR-19a-3p, hsa-miR-5196-3p, hsa-miR-92a-1-5p, hsa-miR-6883-5p, hsa-miR-4682, hsa-miR-3165, hsa-miR-372-3p, hsa-miR-520c-3p, hsa-miR-4668-3p, hsa-miR-377-3p, hsa-miR-7152-5p, hsa-miR-6882-5p, hsa-miR-5089-5p, hsa-miR-6836-5p, hsa-miR-6749-3p, hsa-miR-5087, hsa-miR-302d-3p,
hsa-miR-1909-3p, hsa-miR-4450, hsa-miR-10b-5p, hsa-miR-3194-5p, hsa-miR-5787, hsa-miR-4434, hsa-miR-223-3p, hsa-miR-6722-3p, hsa-miR-6827-3p, hsa-miR-6778-3p, hsa-miR-2276-5p, hsa-miR-6858-3p, hsa-miR-6835-5p, hsa-miR-505-5p, hsa-miR-511-3p, hsa-miR-6778-5p, hsa-miR-6849-3p, hsa-miR-6752-5p, hsa-miR-106b-5p, hsa-let-7g-3p, hsa-miR-3940-5p, hsa-miR-3178, hsa-miR-18a-5p, hsa-miR-8065, hsa-miR-30d-5p,
hsa-miR-6754-3p, hsa-miR-937-5p, hsa-miR-3163, hsa-miR-340-5p, hsa-miR-483-3p, hsa-miR-30b-5p, hsa-miR-130b-3p, hsa-miR-3976, hsa-miR-3617-5p, hsa-miR-3529-3p, hsa-miR-150-5p, hsa-miR-4778-3p, hsa-miR-3675-3p, hsa-miR-373-3p, hsa-miR-300, hsa-miR-612, hsa-miR-6825-5p, hsa-miR-4287, hsa-miR-4293, hsa-miR-4671-3p, hsa-miR-185-5p, hsa-miR-518c-3p, hsa-miR-93-5p, hsa-miR-504-5p, hsa-miR-8085,
hsa-miR-4508, hsa-miR-1205, hsa-miR-6760-5p, hsa-miR-4284, hsa-miR-4763-3p, hsa-miR-454-3p, hsa-miR-17-5p, hsa-miR-125b-5p, hsa-miR-647, hsa-miR-412-3p, hsa-miR-7107-5p, hsa-miR-3652, hsa-miR-302a-3p, hsa-miR-548t-5p, hsa-miR-7113-3p, hsa-miR-4731-5p, hsa-miR-5193, hsa-miR-27a-3p, hsa-miR-1264, hsa-let-7d-5p, hsa-miR-4325, hsa-miR-335-5p, hsa-miR-4659b-3p, hsa-miR-4676-5p, hsa-miR-5590-3p,
hsa-miR-6880-5p, hsa-miR-186-5p, hsa-miR-4684-5p, hsa-miR-4685-3p, hsa-miR-221-3p, hsa-miR-4651, hsa-miR-375-3p, hsa-miR-330-3p, hsa-miR-578, hsa-miR-4286, hsa-miR-877-3p, hsa-miR-519d-3p, hsa-miR-342-3p, hsa-miR-20b-5p, hsa-miR-16-5p, hsa-miR-7977, hsa-miR-6784-5p, hsa-miR-6129, hsa-miR-6775-5p, hsa-miR-3140-5p, hsa-miR-7110-5p, hsa-miR-548c-3p, hsa-miR-548az-5p, hsa-miR-5090, hsa-miR-6133,
hsa-miR-4295, hsa-miR-548d-3p, hsa-miR-638, hsa-miR-203a-3p, hsa-miR-4510, hsa-miR-200c-3p, hsa-miR-197-3p, hsa-miR-6756-5p, hsa-let-7a-2-3p, hsa-miR-6506-5p, hsa-miR-495-3p, hsa-miR-6785-5p, hsa-miR-155-3p, hsa-miR-6132, hsa-miR-214-5p, hsa-miR-383-3p, hsa-miR-6127, hsa-miR-641, hsa-miR-496, hsa-miR-4795-5p, hsa-miR-520a-3p, hsa-miR-3148, hsa-miR-5702, hsa-miR-608, hsa-miR-92a-2-5p,
hsa-miR-2110, hsa-miR-520e-3p, hsa-miR-106a-5p, hsa-miR-302b-3p, hsa-miR-4786-5p, hsa-miR-4271, hsa-miR-6753-5p, hsa-miR-4725-3p, hsa-miR-627-3p, hsa-miR-26a-1-3p, hsa-miR-302c-3p, hsa-miR-1247-3p, hsa-miR-663a, hsa-miR-6892-3p, hsa-miR-7150, hsa-miR-5680, hsa-miR-4516, hsa-miR-200a-3p, hsa-miR-151a-5p, hsa-miR-28-5p, hsa-miR-8071, hsa-miR-660-3p, hsa-miR-6839-3p, hsa-miR-29b-2-5p, hsa-miR-512-3p,
hsa-miR-622, hsa-miR-3666, hsa-miR-7-5p, hsa-miR-9-5p, hsa-miR-1207-5p, hsa-miR-6867-3p, hsa-miR-576-3p, hsa-miR-619-5p, hsa-miR-1234-3p, hsa-miR-4496, hsa-miR-374b-5p, hsa-miR-5688, hsa-miR-374a-5p, hsa-miR-4306, hsa-miR-130a-3p, hsa-miR-520b-3p, hsa-miR-520g-3p, hsa-miR-429, hsa-miR-513b-3p, hsa-miR-30c-5p, hsa-miR-526b-3p, hsa-miR-19b-3p, hsa-miR-1226-3p, hsa-miR-6771-3p, hsa-miR-5003-5p,
hsa-miR-6842-5p, hsa-miR-34a-5p, hsa-miR-4276, hsa-miR-4430, hsa-miR-575, hsa-miR-4650-5p, hsa-miR-6504-3p, hsa-miR-1224-3p, hsa-miR-331-3p, hsa-miR-222-3p, hsa-miR-301a-3p, hsa-miR-7151-3p, hsa-miR-5703, hsa-miR-5587-3p, hsa-miR-5197-5p, hsa-miR-3065-5p, hsa-miR-4659a-3p, hsa-miR-30e-5p, hsa-miR-6845-3p, hsa-miR-1225-3p, hsa-miR-485-5p, hsa-miR-2278, hsa-miR-1233-5p, hsa-miR-520d-3p, hsa-miR-4505,
hsa-miR-3074-5p, hsa-miR-324-5p, hsa-miR-1266-3p, hsa-miR-4733-3p, hsa-miR-15a-5p, hsa-miR-340-3p, hsa-miR-4668-5p, hsa-miR-150-3p, hsa-miR-633, hsa-miR-4438, hsa-miR-4697-3p, hsa-miR-1249-5p, hsa-miR-6766-5p, hsa-miR-142-5p, hsa-miR-6803-5p, hsa-miR-6731-5p, hsa-miR-302e, hsa-miR-214-3p, hsa-miR-1972, hsa-miR-4728-5p, hsa-miR-5589-5p, hsa-miR-24-3p, hsa-miR-194-3p, hsa-miR-520h, hsa-miR-6751-5p,
hsa-miR-125a-5p, hsa-miR-1285-3p, hsa-miR-4507, hsa-miR-6740-5p, hsa-miR-4742-5p, hsa-miR-6875-3p, hsa-miR-4531, hsa-miR-125b-1-3p, hsa-miR-3922-5p, hsa-miR-5683, hsa-miR-5693, hsa-miR-30a-5p, hsa-miR-642a-5p, hsa-miR-28-3p, hsa-let-7b-5p, hsa-miR-4644, hsa-miR-6130, hsa-miR-1296-3p, hsa-miR-1228-3p, hsa-miR-6797-5p, hsa-miR-149-3p, hsa-miR-605-5p, hsa-miR-6780b-5p, hsa-miR-4736, hsa-miR-186-3p,
hsa-miR-20a-5p, hsa-miR-25-3p, hsa-miR-744-3p, hsa-miR-6828-5p, hsa-miR-1301-3p, hsa-miR-301b-3p, hsa-miR-200b-3p

microRNA set: positive regulation of execution phase of apoptosis (GO:1900119)
